Gene set: micropenis
Species: Homo sapiens
Database: Harmonizome dataset HPO Gene-Disease Associations
Description: Abnormally small penis. At birth, the normal penis is about 3 cm (stretched length from pubic tubercle to tip of penis) with micropenis less than 2.0-2.5 cm. (Human Phenotype Ontology, HP_0000054)
Link: http://compbio.charite.de/hpoweb/showterm?id=HP:0000054
Set type: phenotype
Association: gene-phenotype associations by mapping disease genes to disease phenotypes
Measurement: association by data aggregation

Genes (96):
ACTB, ANOS1, AR, ARL6, ARX, ATRX, BBS1, BBS10, BBS12, BBS2, BBS4, BBS5, BBS7, BBS9, BMP4, BUB1B, C2CD3, CDC6, CDKN1C, CEP290, CEP41, CHD7, CILK1, CUL4B, DCAF17,
DCX, DHCR7, DHODH, DYNC2H1, ECE1, EHMT1, ERCC2, ERCC6, ERCC8, FAM111A, FAT4, FEZF1, FGFR1, FIG4, FRAS1, FREM2, GATA4, GLI2, GLI3, GRIP1, HCCS, HDAC8, HOXA13, HS6ST1, IFT27,
INPP5E, KAT6B, KDM5C, KIF7, KMT2D, LZTFL1, MAGEL2, MEGF8, MKKS, MKS1, NDN, NEK1, OFD1, OPHN1, ORC1, OTX2, PHF6, PIEZO2, POMT2, POR, PTPN11, RAB18, RAB3GAP2, RAB40AL, RNU4ATAC,
ROR2, SEMA3E, SETBP1, SNRPN, SOX2, SRD5A2, STT3B, TACR3, TBC1D20, TBCE, TBX3, TCF4, TP63, TRIM32, TTC8, UBA1, UBE2A, UBR1, WDPCP, WNT5A, ZBTB16
